# sterol transporter activity (GO:0015248)

Organism: Caenorhabditis elegans
Source: WormEnrichr library GO Molecular Function 2018
Set type: genes annotated to a Gene Ontology molecular function

Genes (14):
abcx-1 lrp-1 obr-1 obr-2 obr-3 obr-4 wht-1 wht-2 wht-3 wht-4 wht-5 wht-6 wht-7 wht-8
